ZC3HAV1 (Homo sapiens): relations recorded in curated interaction databases

ZC3HAV1 interacts with ABT1 (BioGRID) [PMID 33961781]; ACE2 (BioGRID) [PMID 34709727]; ADARB1 (BioGRID) [PMID 33961781]; AGO1 (BioGRID) [PMID 29395067]; AGO2 (BioGRID) [PMID 25681748, 29395067]; AGO3 (BioGRID) [PMID 29395067]; AHSA1 (BioGRID) [PMID 26693507]; AIMP2 (BioGRID) [PMID 35546148]; AKAP1 (BioGRID) [PMID 34079125]; AKT1 (BioGRID) [PMID 34941261]; ALG13 (BioGRID) [PMID 29395067]; ALYREF (IntAct/BioGRID) [PMID 29395067, 30833792]; ANKFY1 (BioGRID) [PMID 34079125]; ANKHD1 (BioGRID) [PMID 29395067]; ANKRD17 (BioGRID) [PMID 29395067]; ANLN (BioGRID) [PMID 31586073]; ANOS1 (BioGRID) [PMID 33961781]; APEX1 (BioGRID) [PMID 28986522]; APOBEC3C (BioGRID) [PMID 33961781]; APOBEC3D (BioGRID) [PMID 33961781]; APP (BioGRID) [PMID 21244100, 21832049]; ARF6 (BioGRID) [PMID 34079125, 35844135]; ARL10 (BioGRID) [PMID 35844135]; ARL4C (BioGRID) [PMID 35844135]; ARL5A (BioGRID) [PMID 35844135].
ZC3HAV1 interacts with ARL8A (BioGRID) [PMID 35844135]; ARL8B (BioGRID) [PMID 35844135]; ARMC8 (BioGRID) [PMID 29911972]; ATF1 (BioGRID) [PMID 29884807]; ATG16L1 (BioGRID) [PMID 30196744]; ATG5 (BioGRID) [PMID 33024031]; ATG9A (BioGRID) [PMID 34369648]; ATP2A1 (BioGRID) [PMID 34079125]; ATXN2 (BioGRID) [PMID 29395067]; AURKB (BioGRID) [PMID 23443559, 31586073]; AXL (BioGRID) [PMID 35022314]; B3GAT1 (BioGRID) [PMID 34079125]; BAP1 (BioGRID) [PMID 35446349]; BAZ1B (IntAct/BioGRID) [PMID 28514442, 33961781]; BET1 (IntAct/BioGRID) [PMID 29568061]; BIRC3 (BioGRID) [PMID 30948266]; BMI1 (IntAct/BioGRID) [PMID 24457600, 34316702]; BRCA1 (BioGRID) [PMID 25184681]; BRD4 (BioGRID) [PMID 31239290]; BRD7 (BioGRID) [PMID 30940648]; BRIX1 (IntAct/BioGRID) [PMID 28514442, 33961781]; BTF3 (BioGRID) [PMID 33644029]; C11orf52 (BioGRID) [PMID 34079125]; C7orf50 (BioGRID) [PMID 33961781]; CAND1 (IntAct/BioGRID) [PMID 21145461].
ZC3HAV1 interacts with CANX (IntAct/BioGRID) [PMID 29568061]; CAPRIN1 (BioGRID) [PMID 29395067]; CAV1 (BioGRID) [PMID 34079125]; CBX6 (BioGRID) [PMID 33961781]; CBX8 (IntAct/BioGRID) [PMID 26496610]; CCDC137 (BioGRID) [PMID 33961781]; CCDC140 (BioGRID) [PMID 33961781]; CCNF (BioGRID) [PMID 36114006]; CCNT1 (BioGRID) [PMID 27684187]; CDH1 (BioGRID) [PMID 25468996]; CEP250 (BioGRID) [PMID 23443559]; CEP85 (BioGRID) [PMID 29395067]; CFTR (IntAct) [PMID 31324722, 36012204]; CGAS (BioGRID) [PMID 30471916]; CHD4 (BioGRID) [PMID 28977666]; CHMP4B (BioGRID) [PMID 31586073]; CIT (BioGRID) [PMID 31586073]; CKAP4 (BioGRID) [PMID 34079125]; CLEC16A (BioGRID) [PMID 36538041]; CMTR2 (BioGRID) [PMID 35831314]; CNBP (IntAct/BioGRID) [PMID 28514442, 33961781]; CNOT1 (BioGRID) [PMID 29395067]; CNOT10 (BioGRID) [PMID 29395067]; CNOT3 (BioGRID) [PMID 29395067]; COPS5 (IntAct/BioGRID) [PMID 21145461].
ZC3HAV1 interacts with COPZ1 (IntAct/BioGRID) [PMID 27173435]; COX14 (IntAct/BioGRID) [PMID 29568061]; COX15 (IntAct/BioGRID) [PMID 29128334]; CPEB1 (IntAct/BioGRID) [PMID 35140242]; CPEB4 (BioGRID) [PMID 29395067]; CSDE1 (BioGRID) [PMID 29395067]; CTCF (IntAct/BioGRID) [PMID 33961781, 34591612]; CUL3 (IntAct/BioGRID) [PMID 21145461, 35563538]; CXADR (BioGRID) [PMID 34079125]; CYLD (BioGRID) [PMID 31067453]; DAP3 (BioGRID) [PMID 29395067]; DAXX (BioGRID) [PMID 33961781]; DCP1A (IntAct/DIP/BioGRID) [PMID 21876179, 29395067]; DCP1B (BioGRID) [PMID 29395067]; DCP2 (IntAct/DIP) [PMID 21876179]; DCTN4 (BioGRID) [PMID 28718761]; DDOST (BioGRID) [PMID 35271311]; DDRGK1 (BioGRID) [PMID 32807901]; DDX10 (IntAct/BioGRID) [PMID 28514442]; DDX18 (BioGRID) [PMID 33961781]; DDX21 (BioGRID) [PMID 33961781]; DDX24 (IntAct/BioGRID) [PMID 28514442, 33961781, 35864588]; DDX27 (IntAct/BioGRID) [PMID 28514442, 33961781]; DDX6 (BioGRID) [PMID 29395067]; DEPTOR (BioGRID) [PMID 35216969].
ZC3HAV1 interacts with DERL1 (BioGRID) [PMID 34079125]; DGCR8 (IntAct/BioGRID) [PMID 28514442, 33961781]; DHX30 (IntAct/BioGRID) [PMID 28514442]; DHX36 (BioGRID) [PMID 29395067]; DHX57 (BioGRID) [PMID 29395067]; DHX9 (BioGRID) [PMID 35271311]; DKC1 (IntAct/BioGRID) [PMID 28514442, 33961781]; DLD (IntAct/BioGRID) [PMID 29128334]; DNAJC1 (BioGRID) [PMID 33957083]; DNAJC2 (BioGRID) [PMID 33957083]; DNAJC25 (BioGRID) [PMID 33957083]; DOT1L (BioGRID) [PMID 35850772]; DRG1 (IntAct/BioGRID) [PMID 27173435]; DUSP5 (BioGRID) [PMID 28675297]; E2F4 (BioGRID) [PMID 35253629]; EBAG9 (BioGRID) [PMID 34079125]; EBNA1BP2 (IntAct/BioGRID) [PMID 28514442, 33961781]; ECT2 (BioGRID) [PMID 31586073]; EDC3 (BioGRID) [PMID 29395067]; EFTUD2 (BioGRID) [PMID 28515276]; EGFR (IntAct/BioGRID) [PMID 28065597, 35384245]; EIF4A1 (IntAct) [PMID 23023399]; EIF4ENIF1 (BioGRID) [PMID 29395067]; EIF4G2 (BioGRID) [PMID 29395067]; ELAVL1 (BioGRID) [PMID 19322201].
ZC3HAV1 interacts with ELOVL5 (BioGRID) [PMID 34079125]; EMD (BioGRID) [PMID 34079125]; EP300 (BioGRID) [PMID 30110629]; ESR1 (IntAct/BioGRID) [PMID 21182203, 31527615]; ESR2 (IntAct/BioGRID) [PMID 21182203]; EXD2 (BioGRID) [PMID 32877691]; EXOSC3 (IntAct/DIP) [PMID 21876179]; EXOSC5 (IntAct/DIP) [PMID 17185417]; EXOSC7 (IntAct/DIP) [PMID 21876179]; EZH2 (BioGRID) [PMID 24457600, 36517590]; FAF1 (BioGRID) [PMID 28443643]; FAM120A (BioGRID) [PMID 29395067, 33961781]; FAM120C (BioGRID) [PMID 29395067]; FAM20C (BioGRID) [PMID 32149426]; FBL (IntAct/BioGRID) [PMID 29568061, 34079125]; FBP1 (BioGRID) [PMID 32041737]; FGFBP1 (BioGRID) [PMID 33961781]; FGFR4 (IntAct/BioGRID) [PMID 35384245]; FIS1 (BioGRID) [PMID 32877691]; FKBP8 (BioGRID) [PMID 32877691]; FMR1 (IntAct/BioGRID) [PMID 29395067, 32525608]; FOXA1 (BioGRID) [PMID 30572598]; FTSJ3 (BioGRID) [PMID 33961781]; FUBP3 (BioGRID) [PMID 29395067]; FUS (BioGRID) [PMID 29884807].
ZC3HAV1 interacts with FXR1 (BioGRID) [PMID 29395067]; FXR2 (BioGRID) [PMID 29395067]; FZR1 (BioGRID) [PMID 33306668]; G3BP1 (BioGRID) [PMID 26777405, 29395067]; G3BP2 (BioGRID) [PMID 29395067]; GADD45GIP1 (IntAct/BioGRID) [PMID 28514442, 33961781]; GBF1 (BioGRID) [PMID 31519766]; GJA1 (BioGRID) [PMID 34079125]; GJD3 (BioGRID) [PMID 34079125]; GLDC (BioGRID) [PMID 34244482]; GLE1 (BioGRID) [PMID 29395067]; GLI4 (BioGRID) [PMID 33961781]; GLYR1 (IntAct/BioGRID) [PMID 28514442, 33961781]; GNL2 (IntAct/BioGRID) [PMID 28514442, 33961781]; GPATCH4 (IntAct/BioGRID) [PMID 28514442, 33961781]; GRHL1 (IntAct) [PMID 35013237]; GRSF1 (BioGRID) [PMID 29395067]; GRWD1 (BioGRID) [PMID 29991511]; GTPBP4 (IntAct/BioGRID) [PMID 28514442, 33961781]; GZF1 (BioGRID) [PMID 33961781]; H1-1 (IntAct/BioGRID) [PMID 26186194, 28514442, 33961781]; H1-2 (IntAct/BioGRID) [PMID 28514442, 33961781]; H1-3 (IntAct/BioGRID) [PMID 28514442, 29395067, 33961781]; H1-4 (BioGRID) [PMID 33961781]; H1-5 (BioGRID) [PMID 33961781].
ZC3HAV1 interacts with H1-6 (IntAct/BioGRID) [PMID 28514442, 33961781]; H1-7 (BioGRID) [PMID 33961781]; H2AB2 (BioGRID) [PMID 33961781]; H2AB3 (BioGRID) [PMID 33961781]; H2AC11 (BioGRID) [PMID 33961781]; H2AC13 (BioGRID) [PMID 33961781]; H2AC15 (BioGRID) [PMID 33961781]; H2AC16 (BioGRID) [PMID 33961781]; H2AC17 (BioGRID) [PMID 33961781]; H2AX (IntAct/BioGRID) [PMID 28514442, 33961781]; H4C1 (BioGRID) [PMID 30804502]; H4C11 (BioGRID) [PMID 30804502]; H4C12 (BioGRID) [PMID 30804502]; H4C13 (BioGRID) [PMID 30804502]; H4C14 (BioGRID) [PMID 30804502]; H4C15 (BioGRID) [PMID 30804502]; H4C16 (BioGRID) [PMID 30804502]; H4C2 (BioGRID) [PMID 30804502]; H4C3 (BioGRID) [PMID 30804502]; H4C4 (BioGRID) [PMID 30804502]; H4C5 (BioGRID) [PMID 30804502]; H4C6 (BioGRID) [PMID 30804502]; H4C8 (BioGRID) [PMID 30804502]; H4C9 (BioGRID) [PMID 30804502]; HDAC2 (BioGRID) [PMID 30737378].
ZC3HAV1 interacts with HDGF (IntAct/BioGRID) [PMID 21907836]; HDLBP (BioGRID) [PMID 29395067]; HECTD1 (BioGRID) [PMID 33711283]; HELZ (BioGRID) [PMID 29395067]; HEXIM1 (BioGRID) [PMID 29845934]; HMGN4 (BioGRID) [PMID 33961781]; HNRNPAB (BioGRID) [PMID 29395067]; HNRNPD (BioGRID) [PMID 26318153]; HNRNPK (BioGRID) [PMID 34133714]; HNRNPL (BioGRID) [PMID 28611215]; HNRNPUL1 (BioGRID) [PMID 29395067]; HP1BP3 (IntAct/BioGRID) [PMID 28514442, 33961781]; HSD17B11 (BioGRID) [PMID 34079125]; HSD3B7 (BioGRID) [PMID 34079125]; HSP90AA2P (IntAct) [PMID 24981860]; HSPA1A (BioGRID) [PMID 32687490]; HSPA1B (BioGRID) [PMID 32687490]; HSPA7 (BioGRID) [PMID 32687490]; HSPA8 (BioGRID) [PMID 32687490]; HULC (BioGRID) [PMID 32572027]; IBTK (BioGRID) [PMID 29395067]; IFI16 (BioGRID) [PMID 25693804, 31665637]; IFITM1 (BioGRID) [PMID 34709727]; IFITM3 (BioGRID) [PMID 34709727]; IFT74 (BioGRID) [PMID 33961781].
ZC3HAV1 interacts with IGF2BP1 (BioGRID) [PMID 29395067]; IGF2BP2 (BioGRID) [PMID 29395067]; IGF2BP3 (BioGRID) [PMID 29395067]; IL17B (BioGRID) [PMID 33961781]; ILF3 (BioGRID) [PMID 29395067, 33961781]; ILK (IntAct/BioGRID) [PMID 25852190]; IMP3 (BioGRID) [PMID 33961781]; INSIG1 (BioGRID) [PMID 32322062]; ISG15 (BioGRID) [PMID 16009940]; ITFG1 (BioGRID) [PMID 25437307]; IVNS1ABP (BioGRID) [PMID 23825951]; JUN (IntAct) [PMID 25609649]; KBTBD4 (BioGRID) [PMID 33417871]; KHNYN (IntAct/BioGRID) [PMID 24981860, 28514442, 29395067, 33961781, 34695163, 36633408]; KIF14 (BioGRID) [PMID 31586073]; KIF20A (BioGRID) [PMID 31586073]; KIF23 (BioGRID) [PMID 31586073]; KLF4 (IntAct/BioGRID) [PMID 35140242]; KNOP1 (BioGRID) [PMID 33961781]; KRAS (BioGRID) [PMID 34079125]; KRI1 (BioGRID) [PMID 33961781]; KRR1 (IntAct/BioGRID) [PMID 28514442, 33961781]; KRTAP10-6 (IntAct/BioGRID) [PMID 32296183]; LAMP1 (IntAct/BioGRID) [PMID 29568061, 34079125]; LAMP2 (BioGRID) [PMID 34079125].
ZC3HAV1 interacts with LAMP3 (BioGRID) [PMID 34079125]; LAMTOR1 (BioGRID) [PMID 34079125]; LARP1 (IntAct/BioGRID) [PMID 28514442]; LARP4 (BioGRID) [PMID 29395067]; LARP4B (BioGRID) [PMID 29395067]; LARP7 (BioGRID) [PMID 26725010, 29845934, 33961781]; LDHD (IntAct/BioGRID) [PMID 26496610]; LIN28A (IntAct/BioGRID) [PMID 24778252, 33961781, 34816099]; LIN28B (IntAct/BioGRID) [PMID 28514442, 33961781]; LLPH (IntAct/BioGRID) [PMID 28514442, 29395067, 33961781]; LRRC59 (BioGRID) [PMID 32788342, 34079125]; LSM12 (BioGRID) [PMID 29395067]; LSM14A (BioGRID) [PMID 29395067]; LSM14B (BioGRID) [PMID 29395067]; LYAR (BioGRID) [PMID 33961781]; LYN (BioGRID) [PMID 34079125]; MAFB (BioGRID) [PMID 31822558]; MAGEB2 (BioGRID) [PMID 33961781]; MAK16 (IntAct/BioGRID) [PMID 28514442, 33961781]; MAP3K14 (IntAct/BioGRID) [PMID 32707033]; MAP4K2 (BioGRID) [PMID 32640226]; MARCKS (BioGRID) [PMID 34079125]; MARF1 (BioGRID) [PMID 29395067]; MAST3 (IntAct/BioGRID) [PMID 25852190]; MATR3 (BioGRID) [PMID 29511296].
ZC3HAV1 interacts with MAVS (BioGRID) [PMID 32877691]; MCRIP2 (BioGRID) [PMID 29395067]; MDFI (IntAct/BioGRID) [PMID 32296183]; MEN1 (BioGRID) [PMID 35850772]; MEPCE (BioGRID) [PMID 29845934]; MEX3A (BioGRID) [PMID 29395067]; MEX3C (IntAct/BioGRID) [PMID 22863774, 26471122]; MGST3 (IntAct/BioGRID) [PMID 29568061]; MIRLET7A1 (BioGRID) [PMID 25457611]; MKRN2 (BioGRID) [PMID 29395067]; MNDA (IntAct/BioGRID) [PMID 25665578]; MOV10 (IntAct/BioGRID) [PMID 28514442, 29395067]; MPHOSPH10 (IntAct/BioGRID) [PMID 28514442, 33961781]; MRPL1 (BioGRID) [PMID 29395067]; MRPL15 (BioGRID) [PMID 29395067]; MRPL2 (BioGRID) [PMID 33961781]; MRPL21 (BioGRID) [PMID 29395067]; MRPL24 (BioGRID) [PMID 29395067, 33961781]; MRPL28 (BioGRID) [PMID 29395067]; MRPL3 (BioGRID) [PMID 29395067]; MRPL37 (BioGRID) [PMID 29395067]; MRPL39 (BioGRID) [PMID 29395067]; MRPL4 (BioGRID) [PMID 29395067]; MRPL45 (BioGRID) [PMID 29395067]; MRPL50 (BioGRID) [PMID 29395067].
ZC3HAV1 interacts with MRPL52 (BioGRID) [PMID 29395067]; MRPL9 (BioGRID) [PMID 29395067]; MRPS10 (BioGRID) [PMID 29395067]; MRPS14 (BioGRID) [PMID 29395067]; MRPS16 (BioGRID) [PMID 29395067]; MRPS17 (BioGRID) [PMID 29395067]; MRPS18B (BioGRID) [PMID 29395067]; MRPS18C (BioGRID) [PMID 33961781]; MRPS2 (BioGRID) [PMID 29395067]; MRPS22 (BioGRID) [PMID 29395067]; MRPS23 (BioGRID) [PMID 29395067]; MRPS24 (BioGRID) [PMID 29395067, 33961781]; MRPS25 (BioGRID) [PMID 29395067]; MRPS26 (BioGRID) [PMID 29395067, 33961781]; MRPS27 (BioGRID) [PMID 29395067]; MRPS28 (BioGRID) [PMID 29395067]; MRPS30 (BioGRID) [PMID 29395067]; MRPS31 (IntAct/BioGRID) [PMID 28514442, 29395067, 33961781]; MRPS34 (BioGRID) [PMID 29395067]; MRPS35 (IntAct/BioGRID) [PMID 28514442, 29395067]; MRPS5 (BioGRID) [PMID 29395067, 33961781]; MRPS7 (BioGRID) [PMID 29395067]; MRPS9 (IntAct/BioGRID) [PMID 28514442, 29395067, 33961781]; MTCH2 (BioGRID) [PMID 32877691]; MTDH (IntAct/BioGRID) [PMID 34591612].
ZC3HAV1 interacts with MTERF3 (BioGRID) [PMID 33961781]; MYBBP1A (BioGRID) [PMID 33961781]; MYC (BioGRID) [PMID 29467282, 35013218]; MYCN (BioGRID) [PMID 35013218]; NAA40 (BioGRID) [PMID 33916271]; NBEAL2 (IntAct) [PMID 29187380]; NCL (BioGRID) [PMID 27049334]; NDN (IntAct/BioGRID) [PMID 32529326]; NEIL1 (BioGRID) [PMID 33961781]; NFX1 (BioGRID) [PMID 29395067]; NGRN (IntAct/BioGRID) [PMID 28514442, 33961781]; NIFK (IntAct/BioGRID) [PMID 26186194, 28514442, 33961781]; NIP7 (IntAct/BioGRID) [PMID 28514442, 33961781]; NMNAT1 (IntAct/BioGRID) [PMID 28514442, 33961781]; NOL12 (IntAct/BioGRID) [PMID 26186194, 28514442, 33961781]; NOP16 (IntAct/BioGRID) [PMID 28514442, 33961781]; NOP2 (IntAct/BioGRID) [PMID 28514442, 33961781]; NOP53 (IntAct/BioGRID) [PMID 28514442, 33961781]; NPM1 (BioGRID) [PMID 33961781]; NPM3 (BioGRID) [PMID 33961781]; NR2C2 (BioGRID) [PMID 30463901]; NSA2 (IntAct/BioGRID) [PMID 28514442, 33961781]; NSD2 (IntAct/BioGRID) [PMID 28514442, 33961781]; NTHL1 (BioGRID) [PMID 22939629]; NTRK1 (BioGRID) [PMID 25921289].
ZC3HAV1 interacts with NTRK3 (IntAct/BioGRID) [PMID 35384245]; NUFIP2 (BioGRID) [PMID 29395067]; NUP155 (BioGRID) [PMID 34079125]; NUPR1 (BioGRID) [PMID 32780723]; NXF1 (BioGRID) [PMID 34133714]; NXF2 (IntAct/BioGRID) [PMID 28514442, 33961781]; NXF2B (IntAct/BioGRID) [PMID 28514442, 33961781]; OASL (IntAct/BioGRID) [PMID 30833792, 33961781]; OCIAD1 (BioGRID) [PMID 32877691]; OCLN (BioGRID) [PMID 34079125]; OGT (BioGRID) [PMID 32994395]; OST4 (BioGRID) [PMID 35271311]; OTUD4 (BioGRID) [PMID 29395067]; OTULINL (BioGRID) [PMID 31056421]; PABPC1 (BioGRID) [PMID 29395067]; PABPC4 (BioGRID) [PMID 29395067]; PABPC4L (IntAct/BioGRID) [PMID 28514442, 33961781]; PAK1IP1 (BioGRID) [PMID 33961781]; PANX1 (BioGRID) [PMID 34079125]; PARN (IntAct/DIP) [PMID 21876179]; PATL1 (BioGRID) [PMID 29395067]; PCBP3 (BioGRID) [PMID 34133714]; PCDH7 (BioGRID) [PMID 36762613]; PDCD11 (BioGRID) [PMID 33961781]; PDHA1 (IntAct/BioGRID) [PMID 29128334].
ZC3HAV1 interacts with PES1 (BioGRID) [PMID 25825154]; PHB1 (BioGRID) [PMID 27025967]; PHKA2 (BioGRID) [PMID 24981860]; PHLPP1 (BioGRID) [PMID 33397691]; PLEKHA4 (BioGRID) [PMID 31091453]; PLGRKT (IntAct) [PMID 29568061]; PML (BioGRID) [PMID 34795231]; PPAN (IntAct/BioGRID) [PMID 28514442]; PPARG (BioGRID) [PMID 30699358]; PPP1CC (BioGRID) [PMID 30344098]; PPP2R2B (IntAct/BioGRID) [PMID 19156129]; PRC1 (BioGRID) [PMID 31586073]; PRDM15 (IntAct/BioGRID) [PMID 28514442, 33961781]; PRKN (BioGRID) [PMID 35256949, 35509820]; PRKRA (BioGRID) [PMID 33961781]; PRMT1 (BioGRID) [PMID 34728620]; PRR3 (BioGRID) [PMID 33961781]; PRRC2A (BioGRID) [PMID 29395067]; PRRC2B (BioGRID) [PMID 29395067]; PRRC2C (BioGRID) [PMID 29395067]; PTCD1 (BioGRID) [PMID 33961781]; PTCD3 (BioGRID) [PMID 29395067]; PTPN1 (BioGRID) [PMID 32877691]; PTRH2 (BioGRID) [PMID 29568061]; PUM1 (BioGRID) [PMID 29395067].
ZC3HAV1 interacts with PUM3 (IntAct/BioGRID) [PMID 28514442, 29395067, 33961781]; PURG (BioGRID) [PMID 33961781]; PVR (BioGRID) [PMID 22939629]; PXMP2 (BioGRID) [PMID 34079125]; R3HDM1 (BioGRID) [PMID 29395067]; RAB11A (BioGRID) [PMID 34079125, 37232246]; RAB25 (BioGRID) [PMID 37232246]; RAB35 (BioGRID) [PMID 34079125]; RAB3B (BioGRID) [PMID 34079125]; RAB4A (BioGRID) [PMID 34079125]; RAB5A (BioGRID) [PMID 34079125]; RAB5C (BioGRID) [PMID 34079125]; RAB7A (BioGRID) [PMID 34432599]; RAB9A (IntAct/BioGRID) [PMID 29568061, 34079125]; RAC1 (BioGRID) [PMID 31871319]; RAC2 (BioGRID) [PMID 31871319]; RAC3 (BioGRID) [PMID 31871319]; RAE1 (BioGRID) [PMID 22939629]; RARA (BioGRID) [PMID 33961781]; RBM19 (IntAct/BioGRID) [PMID 28514442, 33961781]; RBM28 (IntAct/BioGRID) [PMID 28514442, 33961781]; RBM34 (IntAct/BioGRID) [PMID 28514442, 33961781]; RBM4B (BioGRID) [PMID 33961781]; RBMS1 (BioGRID) [PMID 29395067]; RBMS2 (BioGRID) [PMID 33961781].
ZC3HAV1 interacts with RC3H1 (BioGRID) [PMID 29395067, 30209976]; RC3H2 (BioGRID) [PMID 29395067, 30209976]; RECQL4 (BioGRID) [PMID 29229926]; REEP5 (BioGRID) [PMID 34079125]; RHBDD1 (BioGRID) [PMID 31177093]; RHBDF2 (BioGRID) [PMID 31177093]; RHOA (BioGRID) [PMID 31871319]; RHOB (BioGRID) [PMID 31871319, 34079125]; RHOC (BioGRID) [PMID 31871319]; RHOD (BioGRID) [PMID 31871319]; RHOF (BioGRID) [PMID 31871319]; RHOG (BioGRID) [PMID 31871319]; RHOJ (BioGRID) [PMID 31871319]; RHOQ (BioGRID) [PMID 31871319]; RHOT2 (BioGRID) [PMID 32877691]; RIGI (IntAct) [PMID 21102435]; RIOK1 (BioGRID) [PMID 21081503]; RMDN3 (BioGRID) [PMID 32877691]; RNF113A (BioGRID) [PMID 35819319]; RNF135 (BioGRID) [PMID 35913217]; RNF151 (BioGRID) [PMID 33961781]; RNF2 (BioGRID) [PMID 24457600]; RNF214 (BioGRID) [PMID 29395067]; RNF31 (BioGRID) [PMID 27545878]; RNF43 (BioGRID) [PMID 34702444].
ZC3HAV1 interacts with RPF1 (BioGRID) [PMID 33961781]; RPL10A (IntAct/BioGRID) [PMID 28514442, 33961781]; RPL11 (BioGRID) [PMID 33961781]; RPL12 (IntAct/BioGRID) [PMID 28514442, 33961781]; RPL13 (IntAct/BioGRID) [PMID 28514442, 33961781]; RPL13A (BioGRID) [PMID 33961781]; RPL14 (BioGRID) [PMID 33961781]; RPL15 (BioGRID) [PMID 33961781]; RPL17 (IntAct/BioGRID) [PMID 28514442, 33961781]; RPL18 (IntAct/BioGRID) [PMID 28514442, 33961781]; RPL18A (IntAct/BioGRID) [PMID 28514442, 33961781]; RPL19 (BioGRID) [PMID 33961781]; RPL21 (BioGRID) [PMID 33961781]; RPL23A (BioGRID) [PMID 33961781]; RPL23AP32 (BioGRID) [PMID 33961781]; RPL26 (IntAct/BioGRID) [PMID 28514442, 33961781]; RPL26L1 (IntAct/BioGRID) [PMID 28514442, 33961781]; RPL28 (BioGRID) [PMID 33961781]; RPL3 (BioGRID) [PMID 33961781]; RPL30 (IntAct/BioGRID) [PMID 28514442, 29395067, 33961781]; RPL31 (BioGRID) [PMID 33961781]; RPL32 (IntAct/BioGRID) [PMID 28514442, 33961781]; RPL35 (BioGRID) [PMID 33961781]; RPL36 (IntAct/BioGRID) [PMID 28514442, 33961781]; RPL36AL (BioGRID) [PMID 33961781].
ZC3HAV1 interacts with RPL37A (IntAct/BioGRID) [PMID 28514442, 33961781]; RPL4 (BioGRID) [PMID 33961781]; RPL7 (IntAct/BioGRID) [PMID 28514442, 33961781]; RPL7A (IntAct/BioGRID) [PMID 28514442, 33961781]; RPL8 (IntAct/BioGRID) [PMID 26186194, 28514442, 33961781]; RPLP0 (IntAct/BioGRID) [PMID 28514442, 33961781]; RPN1 (BioGRID) [PMID 34079125, 35271311]; RPN2 (BioGRID) [PMID 34079125, 35271311]; RPS10 (BioGRID) [PMID 33961781]; RPS13 (IntAct/BioGRID) [PMID 28514442, 33961781]; RPS15 (IntAct/BioGRID) [PMID 28514442, 33961781]; RPS19 (BioGRID) [PMID 33961781]; RPS2 (BioGRID) [PMID 33961781]; RPS20 (BioGRID) [PMID 34079125]; RPS24 (BioGRID) [PMID 33961781]; RPS3A (IntAct/BioGRID) [PMID 28514442, 29395067, 33961781]; RPS6 (IntAct/BioGRID) [PMID 28514442, 29568061, 33961781]; RPS6KB2 (BioGRID) [PMID 30320934]; RPS8 (IntAct/BioGRID) [PMID 28514442, 33961781]; RPSA (BioGRID) [PMID 33961781]; RRP1B (IntAct) [PMID 20926688]; RRP8 (IntAct/BioGRID) [PMID 28514442, 33961781]; RRS1 (IntAct/BioGRID) [PMID 28514442, 33961781]; RSBN1 (BioGRID) [PMID 33961781]; RSL1D1 (BioGRID) [PMID 29395067, 33961781].
ZC3HAV1 interacts with RTCA (BioGRID) [PMID 22939629]; SAP25 (BioGRID) [PMID 16449650]; SAR1A (BioGRID) [PMID 35844135]; SAR1B (BioGRID) [PMID 35844135]; SEC61B (BioGRID) [PMID 32788342, 34079125]; SEC62 (BioGRID) [PMID 34079125]; SECISBP2 (BioGRID) [PMID 29395067]; SERBP1 (BioGRID) [PMID 34079125]; SFPQ (BioGRID) [PMID 22939629]; SIRT6 (BioGRID) [PMID 34244565]; SIRT7 (BioGRID) [PMID 22586326]; SLC25A46 (BioGRID) [PMID 32877691]; SLTM (BioGRID) [PMID 22939629]; SMG1 (BioGRID) [PMID 29395067]; SMG7 (BioGRID) [PMID 29395067]; SNRNP70 (BioGRID) [PMID 29802200]; SNRPA (BioGRID) [PMID 34133714]; SORT1 (IntAct/BioGRID) [PMID 26496610]; SPRTN (BioGRID) [PMID 23254330]; SPTBN1 (BioGRID) [PMID 29395067]; SQSTM1 (BioGRID) [PMID 33545068]; SRP14 (BioGRID) [PMID 33961781]; SRPK2 (IntAct/BioGRID) [PMID 32707033]; SRPK3 (BioGRID) [PMID 33961781]; SRSF1 (BioGRID) [PMID 33961781].
ZC3HAV1 interacts with SRSF11 (BioGRID) [PMID 34133714]; SRSF3 (BioGRID) [PMID 33961781]; SRSF4 (BioGRID) [PMID 33961781]; SRSF5 (BioGRID) [PMID 33961781]; SRSF6 (BioGRID) [PMID 33961781]; SSB (BioGRID) [PMID 35271311]; SSR1 (BioGRID) [PMID 34079125]; STAU1 (IntAct/BioGRID) [PMID 28514442, 30948266, 33961781, 36232890]; STAU2 (IntAct/BioGRID) [PMID 28514442, 33961781]; STIM1 (BioGRID) [PMID 34079125]; STIP1 (BioGRID) [PMID 33239621]; STRAP (BioGRID) [PMID 29395067]; STT3B (BioGRID) [PMID 35271311]; STX4 (BioGRID) [PMID 34079125]; STX6 (BioGRID) [PMID 34079125]; STX7 (BioGRID) [PMID 34079125]; SURF6 (BioGRID) [PMID 33961781]; SWSAP1 (IntAct) [PMID 31665741]; SYNCRIP (BioGRID) [PMID 29395067]; SYNE3 (BioGRID) [PMID 34079125]; TARDBP (BioGRID) [PMID 20020773]; TDRD3 (BioGRID) [PMID 29395067]; TDRD7 (BioGRID) [PMID 29395067]; TENT4B (IntAct/BioGRID) [PMID 28514442, 33961781]; TES (BioGRID) [PMID 28378594].
ZC3HAV1 interacts with TGOLN2 (IntAct/BioGRID) [PMID 29568061]; THAP3 (BioGRID) [PMID 33961781]; TIPARP (BioGRID) [PMID 35439318]; TMEM17 (IntAct/BioGRID) [PMID 26638075]; TMPO (BioGRID) [PMID 34079125]; TMT1A (BioGRID) [PMID 34079125]; TNRC6A (BioGRID) [PMID 29395067]; TNRC6B (BioGRID) [PMID 29395067]; TOMM20 (IntAct/BioGRID) [PMID 29568061]; TOMM22 (IntAct/BioGRID) [PMID 29568061]; TOP3B (BioGRID) [PMID 29395067]; TP53 (BioGRID) [PMID 32807901]; TRIM24 (BioGRID) [PMID 35803934]; TRIM25 (IntAct/BioGRID) [PMID 28060952, 28202764, 29117863, 29395067, 34695163, 35800389 and 1 more]; TRIM56 (BioGRID) [PMID 29395067]; TRIM67 (BioGRID) [PMID 36215168]; TRIP4 (BioGRID) [PMID 27684187]; TRUB2 (BioGRID) [PMID 33961781]; TSPYL5 (IntAct/BioGRID) [PMID 34591612]; TUT4 (BioGRID) [PMID 29395067]; TXNIP (BioGRID) [PMID 29378950]; UBAP2 (BioGRID) [PMID 29395067]; UBAP2L (BioGRID) [PMID 29395067]; UFL1 (BioGRID) [PMID 32807901]; UPF1 (IntAct/BioGRID) [PMID 28514442, 29395067].
ZC3HAV1 interacts with URI1 (BioGRID) [PMID 27780869]; USP10 (BioGRID) [PMID 29395067]; USP11 (BioGRID) [PMID 36490346]; USP14 (BioGRID) [PMID 30425250]; USP48 (BioGRID) [PMID 22939629, 33903120]; USP7 (BioGRID) [PMID 36243803]; UTP23 (BioGRID) [PMID 33961781]; UTP3 (BioGRID) [PMID 33961781]; VIRMA (BioGRID) [PMID 29507755]; WDR46 (BioGRID) [PMID 28514442, 33961781]; WDR76 (BioGRID) [PMID 25817432]; WWOX (BioGRID) [PMID 30619736]; WWP2 (BioGRID) [PMID 31048545]; XPO1 (BioGRID) [PMID 26673895]; XRN1 (IntAct/DIP) [PMID 21876179]; YBX1 (IntAct/BioGRID) [PMID 23986595, 28514442, 29395067, 33961781]; YBX2 (BioGRID) [PMID 33961781]; YBX3 (IntAct/BioGRID) [PMID 28514442, 29395067, 33961781]; YTHDC2 (BioGRID) [PMID 29395067]; YTHDF1 (BioGRID) [PMID 29395067]; YTHDF2 (BioGRID) [PMID 29395067]; YTHDF3 (BioGRID) [PMID 29395067]; YWHAG (IntAct/BioGRID) [PMID 36931259]; YWHAH (IntAct/BioGRID) [PMID 36931259]; ZBTB18 (IntAct) [PMID 35800763].
ZC3HAV1 interacts with ZBTB47 (BioGRID) [PMID 33961781]; ZBTB48 (IntAct/BioGRID) [PMID 28514442, 33961781]; ZC3H10 (BioGRID) [PMID 33961781]; ZC3H18 (BioGRID) [PMID 29298432]; ZC3H3 (BioGRID) [PMID 33961781]; ZC3H7A (BioGRID) [PMID 29395067, 30995489]; ZCCHC3 (BioGRID) [PMID 29395067]; ZCRB1 (IntAct/BioGRID) [PMID 28514442, 33961781]; ZFPL1 (BioGRID) [PMID 34079125]; ZNF2 (IntAct/BioGRID) [PMID 28514442, 33961781]; ZNF346 (BioGRID) [PMID 33961781]; ZNF354A (IntAct/BioGRID) [PMID 28514442, 33961781]; ZNF467 (BioGRID) [PMID 33961781]; ZNF512 (BioGRID) [PMID 33961781]; ZNF574 (IntAct/BioGRID) [PMID 28514442, 33961781]; ZNF598 (BioGRID) [PMID 29395067]; ZNF668 (BioGRID) [PMID 33961781]; ZNF777 (IntAct/BioGRID) [PMID 28514442, 33961781]; ZRANB1 (BioGRID) [PMID 35944360].